Organism: Homo sapiens
Source: Human Protein Atlas

Genes (142):
- RPL17 (ribosomal protein L17)
- RPL15 (ribosomal protein L15)
- IGHJ5 (immunoglobulin heavy joining 5)
- FCHSD2 (FCH and double SH3 domains 2)
- RPL36A (ribosomal protein L36a)
- IGHV4-30-2 (immunoglobulin heavy variable 4-30-2)
- RPL7A (ribosomal protein L7a)
- RPS17 (ribosomal protein S17)
- RPL30 (ribosomal protein L30)
- SMURF2 (SMAD specific E3 ubiquitin protein ligase 2)
- EIF3G (eukaryotic translation initiation factor 3 subunit G)
- RPLP2 (ribosomal protein lateral stalk subunit P2)
- HLA-F (major histocompatibility complex, class I, F)
- TZMP1 (transition zone microprotein 1)
- RPL8 (ribosomal protein L8)
- HINT3 (histidine triad nucleotide binding protein 3)
- MPZ (myelin protein zero)
- RPL3 (ribosomal protein L3)
- PHB2 (prohibitin 2)
- ZNF845 (zinc finger protein 845)
- FBL (fibrillarin rRNA 2'-O-methyltransferase)
- RYK (receptor like tyrosine kinase)
- RPL31 (ribosomal protein L31)
- RPS28 (ribosomal protein S28)
- AGO1 (argonaute RISC component 1)
- RBM8A (RNA binding motif protein 8A)
- RPS12 (ribosomal protein S12)
- BTF3 (basic transcription factor 3)
- RPL7 (ribosomal protein L7)
- RPS6 (ribosomal protein S6)
- RPSA (ribosomal protein SA)
- WDR43 (WD repeat domain 43)
- RPL27A (ribosomal protein L27a)
- RPL13 (ribosomal protein L13)
- RPL6 (ribosomal protein L6)
- RPS16 (ribosomal protein S16)
- EEF1A1 (eukaryotic translation elongation factor 1 alpha 1)
- PARP11 (poly(ADP-ribose) polymerase family member 11)
- RPS23 (ribosomal protein S23)
- RPL9 (ribosomal protein L9)
- RPL37 (ribosomal protein L37)
- ETV3 (ETS variant transcription factor 3)
- RPL23 (ribosomal protein L23)
- RPS19 (ribosomal protein S19)
- RPS18 (ribosomal protein S18)
- RNF31 (ring finger protein 31)
- PSME1 (proteasome activator subunit 1)
- JTB (jumping translocation breakpoint)
- RPS15A (ribosomal protein S15a)
- RPS3 (ribosomal protein S3)
- RPS29 (ribosomal protein S29)
- NPM1 (nucleophosmin 1)
- UBA52 (ubiquitin A-52 residue ribosomal protein fusion product 1)
- RPL13A (ribosomal protein L13a)
- RPL22 (ribosomal protein L22)
- RPS8 (ribosomal protein S8)
- NDUFAF8 (NADH:ubiquinone oxidoreductase complex assembly factor 8)
- RPL18 (ribosomal protein L18)
- TMEM134 (transmembrane protein 134)
- GMFB (glia maturation factor beta)
- PPM1M (protein phosphatase, Mg2+/Mn2+ dependent 1M)
- MSH3 (mutS homolog 3)
- RPL37A (ribosomal protein L37a)
- FAU (FAU ubiquitin like and ribosomal protein S30 fusion)
- RPL38 (ribosomal protein L38)
- RPL35A (ribosomal protein L35a)
- IGKV3-11 (immunoglobulin kappa variable 3-11)
- PABIR2 (PABIR family member 2)
- RPL32 (ribosomal protein L32)
- CHCHD7 (coiled-coil-helix-coiled-coil-helix domain containing 7)
- RPL12 (ribosomal protein L12)
- DCAF7 (DDB1 and CUL4 associated factor 7)
- RAP2C (RAP2C, member of RAS oncogene family)
- LSM2 (LSM2 homolog, U6 small nuclear RNA and mRNA degradation associated)
- H2BC4 (H2B clustered histone 4)
- IGKV1-33 (immunoglobulin kappa variable 1-33)
- RPS15 (ribosomal protein S15)
- RALA (RAS like proto-oncogene A)
- RPL29 (ribosomal protein L29)
- RPS4X (ribosomal protein S4 X-linked)
- RACK1 (receptor for activated C kinase 1)
- RPL26 (ribosomal protein L26)
- RNF10 (ring finger protein 10)
- EGLN1 (egl-9 family hypoxia inducible factor 1)
- RPL39 (ribosomal protein L39)
- RPL11 (ribosomal protein L11)
- SERP1 (stress associated endoplasmic reticulum protein 1)
- EIF3F (eukaryotic translation initiation factor 3 subunit F)
- TMEM219 (transmembrane protein 219)
- RPL36 (ribosomal protein L36)
- DERPC (DERPC proline and glycine rich nuclear protein)
- RPL24 (ribosomal protein L24)
- NACA (nascent polypeptide associated complex subunit alpha)
- SPRED1 (sprouty related EVH1 domain containing 1)
- RPL27 (ribosomal protein L27)
- NAP1L1 (nucleosome assembly protein 1 like 1)
- CLEC4A (C-type lectin domain family 4 member A)
- RPS25 (ribosomal protein S25)
- TOMM7 (translocase of outer mitochondrial membrane 7)
- RPS3A (ribosomal protein S3A)
- RPS24 (ribosomal protein S24)
- RPS14 (ribosomal protein S14)
- TCF3 (transcription factor 3)
- ZBTB14 (zinc finger and BTB domain containing 14)
- EEF1G (eukaryotic translation elongation factor 1 gamma)
- RPL10A (ribosomal protein L10a)
- C1orf50 (chromosome 1 open reading frame 50)
- RPS5 (ribosomal protein S5)
- RPS11 (ribosomal protein S11)
- RPS7 (ribosomal protein S7)
- EIF4B (eukaryotic translation initiation factor 4B)
- EIF3H (eukaryotic translation initiation factor 3 subunit H)
- RPL5 (ribosomal protein L5)
- RPS10 (ribosomal protein S10)
- TRIM27 (tripartite motif containing 27)
- TPT1 (tumor protein, translationally-controlled 1)
- UFM1 (ubiquitin fold modifier 1)
- DHFR2 (dihydrofolate reductase 2)
- FTH1 (ferritin heavy chain 1)
- RPS20 (ribosomal protein S20)
- RPL35 (ribosomal protein L35)
- STK4 (serine/threonine kinase 4)
- RPS13 (ribosomal protein S13)
- RPS2 (ribosomal protein S2)
- IGHV4-28 (immunoglobulin heavy variable 4-28)
- HNRNPA1 (heterogeneous nuclear ribonucleoprotein A1)
- RPL23A (ribosomal protein L23a)
- IGKJ3 (immunoglobulin kappa joining 3)
- RPL19 (ribosomal protein L19)
- RPS27A (ribosomal protein S27a)
- RPL41 (ribosomal protein L41)
- RPLP1 (ribosomal protein lateral stalk subunit P1)
- RPL34 (ribosomal protein L34)
- TSR1 (TSR1 ribosome maturation factor)
- RPL28 (ribosomal protein L28)
- RPL18A (ribosomal protein L18a)
- RPL10 (ribosomal protein L10)
- PFDN5 (prefoldin subunit 5)
- ATP5MC2 (ATP synthase membrane subunit c locus 2)
- EIF3M (eukaryotic translation initiation factor 3 subunit M)
- RPL21 (ribosomal protein L21)
- TMSB4X (thymosin beta 4 X-linked)

Gene class: Brain expression cluster 7: Non-specific - Ribosome
